Organism: Homo sapiens
Source: Harmonizome dataset GO Biological Process Annotations 2023
Set type: biological process
Association: gene-biological process associations from curated gene annotations
Measurement: association by literature curation

Genes (12):
- ADCK1 (aarF domain containing kinase 1)
- BNIP3 (BCL2 interacting protein 3)
- HUWE1 (HECT, UBA and WWE domain containing E3 ubiquitin protein ligase 1)
- MTCH2 (mitochondrial carrier 2)
- MUL1 (mitochondrial E3 ubiquitin protein ligase 1)
- OMA1 (OMA1 zinc metallopeptidase)
- PID1 (phosphotyrosine interaction domain containing 1)
- PLD6 (phospholipase D family member 6)
- PRKN (parkin RBR E3 ubiquitin protein ligase)
- SLC18A1 (solute carrier family 18 member A1)
- TFRC (transferrin receptor)
- ZDHHC6 (zDHHC palmitoyltransferase 6)

Gene list: regulation of mitochondrial fusion
Any process that modulates the frequency, rate or extent of merging of two or more mitochondria within a cell to form a single compartment. (Gene Ontology, GO_0010635)
Link: http://amigo.geneontology.org/amigo/term/GO_0010635
